Organism: Mus musculus
Source: miEAA, GO Annotations indirect mature

microRNAs (8):
mmu-miR-590-3p, mmu-miR-26a-5p, mmu-miR-132-3p, mmu-miR-344d-3p, mmu-miR-20a-5p, mmu-miR-17-5p, mmu-miR-410-3p, mmu-miR-344e-3p

microRNA set: peptidyl-lysine crotonylation (GO:0140066)
